Organism: Caenorhabditis elegans
Source: Alliance of Genome Resources disease annotations
Evidence codes: IEA electronic annotation

Associated genes (1):
- T19C3.4 (HVA22/TB2/DP1 family protein): implicated via orthology, IEA based on REEP2 (Hsa)

Disease: hereditary spastic paraplegia 72A
A hereditary spastic paraplegia that has material basis in a heterozygous mutation in the REEP2 gene on chromosome 5q31.2.
Identifier: DOID:0110817
Synonyms: autosomal dominant spastic paraplegia type 72; hereditary spastic paraplegia 72; spastic paraplegia 72, autosomal dominant; SPG72
Parent terms: is a autosomal dominant disease; is a hereditary spastic paraplegia
